Organism: Homo sapiens
Source: ChEA3 tissue library, urinary
Content: genes co-expressed with the factor in samples of this tissue

Co-expressed genes (300):
OTOA, GABRA1, ST18, HERC2P4, TNR, XKR4, TAF1L, CTC-281F24.3, MOBP, LRRC74B, SHISAL2A, MAS1, OPRM1, AGBL1, LINC00933, HYKK, NAV3, KIF6, FAM90A24, MGAT4C, ADGRF2P, ADRA1A, TRPM8, DGKB, CDH8,
KCNMB1, CELP, SLC1A2, LPO, GOLGA2P11, CFAP92, KRT42P, RPH3A, PPIAL4G, CAMK2A, FOXL2NB, GALR1, SAG, FRRS1L, STRC, SEPTIN7P2, TTC7B, MYCBPAP, SNX29P2, SCN2B, GABRG3, AK9, HCN1, GPR37L1, HNRNPA1P54,
GPR61, TMEM78, LGI1, ACTG1P9, FAM74A4, PEX5L, ZNF347, RGR, C4orf50, MCF2L2, SYNPO2L, DNM1P51, ADGRG4, LINC02898, AC156455.2, KIAA2012, ANKLE1, ZNF273, SMIM31, SV2C, GPR26, TEX13C, NLRP8, HNRNPA1P40, NPFFR1,
TSGA13, CSMD3, FAM153B, DMBT1L1, RD3, CORIN, CCL16, BEST1, OPRD1, ZNF157, KCNC2, CFAP97D1, FRMPD3, ZKSCAN3, BTBD19, PRLHR, CA5B, KCNB1, CNGB1, AC073065.3, ZNF527, SLC18A1, VSTM2A, CCT6B, TMEM236,
FBXO40, WFDC1, RGS8, RP11-74M13.4, HSD17B13, SEC14L3, AGBL4, PIPSL, RP11-382D8.5, PNLIPRP1, RP11-586D19.1, FBXW10, AP4S1, RP1-274L7.4, OR7E94P, GNRHR2, ZNF583, CACNB4, KIR3DX1, CACNG8, GFRAL, FOXD4L5, RYR3, GTF2IP7, RP11-402K9.1,
NOS2P3, RP5-1000K24.2, ZNF19, SLC25A45, NWD1, DNAL1, RP11-526A4.1, RNFT2, WDR87, OR7D2, CIMIP5, ZNF470, CRYBB2P1, CHRNB4, ZNF774, DUSP19, SEC14L4, RP11-726G1.1, RP11-307A17.2, KCNJ6, AIPL1, CTD-3006G17.2, BCORP1, TPTE2P2, RPLP0P2,
SLC4A8, MYT1L, ANKRD30B, TRPM1, DNAH2, ACBD7, GFAP, P2RX7, LLNLF-187D8.1, WHAMMP3, SLC4A5, CTCFL, OLA1P3, CHST6, FAM9B, TSPAN19, TPH1, SCIMP, NOS1, GOLGA8R, KCNT1, SUPT20HL1, SVOP, GOLGA6L22, WTIP,
PMP2, DNAH8, FAM9C, TOGARAM2, ZNF268, RP11-81M19.1, AC019109.1, RSU1P2, SLC24A4, RP11-44F14.1, NME7, ZC3H6, WDR97, C2orf92, SYT5, ZNF99, OR4A43P, NTNG2, CLVS1, MYLK3, FCN1, TCF23, COL20A1, RAB6C-AS1, KCNA2,
PCDHB1, RP11-173G21.1, REDIC1, DNAH3, AC007040.11, KCNH5, C8orf34, RP11-169L17.3, KLK2, GRIN2B, FRMPD2, TARM1, GSTT4, SPATA31D1, ZNF835, RP11-111M22.2, AP003068.18, PHEX, RP11-296E7.1, ATP6AP1L, ZIM3, TAC4, ZNF674, ZNF345, RP11-566K19.12,
ZNF519, AC008132.13, DCDC1, SLC12A5, LASP1NB, DNAH9, ST8SIA1, DDX25, RP11-680E19.1, ARHGAP22, CACNA1F, CRX, SLC38A6, FBXO24, KLHL6, SLC26A8, PCDH11Y, ZIK1P1, AC025335.1, PRORY, CXADRP3, LILRA5, PCDHGA8, MALRD1, SLC6A20,
ZNF765, CCDC38, PLEKHD1, IL5RA, FAM186A, GPR82, ZC3H12B, LANCL3, NIBAN3, HOATZ, ZNF556, ZNF233, PABIR3, KCTD19, AL354828.1, AC013461.1, KCNE4, LRP2BP, TBX4, MYH7B, REXO1L1P, HTN3, CCDC122, NEGR1, SLC27A5,
MEFV, C4orf36, GRM6, LDHAL6CP, SCN10A, RP11-308D16.2, L2HGDH, ARL10, ZNF665, ZNF829, ZNF891, OTUD6A, RPL3L, PPP5D1P, BORCS8, ADCY2, GRIA1, SPATA31D5P, ZNF490, C2orf81, ZNF568, TNFSF14, RP11-10O17.1, RP11-492D6.3, SPN

Transcription factor: KLF17 (KLF transcription factor 17)
